Organism: Homo sapiens
Source: Harmonizome dataset GeneSigDB Published Gene Signatures
Set type: PubMedID
Association: gene-PubMedID associations by PubMedID of publication reporting gene signature
Measurement: association by data aggregation

Genes (46):
- ALCAM (activated leukocyte cell adhesion molecule)
- TOP2B (DNA topoisomerase II beta)
- CD36 (CD36 molecule (CD36 blood group))
- TRAC (T cell receptor alpha constant)
- MGST1 (microsomal glutathione S-transferase 1)
- ATP2A3 (ATPase sarcoplasmic/endoplasmic reticulum Ca2+ transporting 3)
- AREG (amphiregulin)
- PABPC1 (poly(A) binding protein cytoplasmic 1)
- MAN2A2 (mannosidase alpha class 2A member 2)
- IL18 (interleukin 18)
- ATP6V0C (ATPase H+ transporting V0 subunit c)
- PPBP (pro-platelet basic protein)
- CHRFAM7A (CHRNA7 (exons 5-10) and FAM7A (exons A-E) fusion)
- PPIF (peptidylprolyl isomerase F)
- AZU1 (azurocidin 1)
- SPTAN1 (spectrin alpha, non-erythrocytic 1)
- ADM (adrenomedullin)
- NAMPT (nicotinamide phosphoribosyltransferase)
- CSTA (cystatin A)
- RBBP4 (RB binding protein 4, chromatin remodeling factor)
- CAT (catalase)
- ZAP70 (zeta chain of T cell receptor associated protein kinase 70)
- SQSTM1 (sequestosome 1)
- GRN (granulin precursor)
- BLVRB (biliverdin reductase B)
- TMPO (thymopoietin)
- LEPROT (leptin receptor overlapping transcript)
- DNTT (DNA nucleotidylexotransferase)
- CTSD (cathepsin D)
- CXCL8 (C-X-C motif chemokine ligand 8)
- MBOAT7 (membrane bound acylglycerophosphatidylinositol O-acyltransferase MBOAT7)
- PRORP (protein only RNase P catalytic subunit)
- CA2 (carbonic anhydrase 2)
- CCND3 (cyclin D3)
- PTX3 (pentraxin 3)
- APLP2 (amyloid beta precursor like protein 2)
- SRGN (serglycin)
- TIA1 (TIA1 cytotoxic granule associated RNA binding protein)
- STMN1 (stathmin 1)
- SNRPN (small nuclear ribonucleoprotein polypeptide N)
- MYB (MYB proto-oncogene, transcription factor)
- ACADM (acyl-CoA dehydrogenase medium chain)
- CD63 (CD63 molecule)
- TCF3 (transcription factor 3)
- RAB1A (RAB1A, member RAS oncogene family)
- STOM (stomatin)

Gene set: 19699293-TableS6
Study: PMID:19699293
Link: http://genesigdb.org/genesigdb/signaturedetail.jsp?signatureId=19699293-TableS6
